# BL4184 (USP16)

Organism: Homo sapiens
Source: Harmonizome dataset NURSA Protein Complexes
Set type: protein complex
Association: protein-protein complex associations by identification of protein in complex recovered using IP-MS
Measurement: protein complex by immuno-precipitation followed by mass spectrometry

Genes (135):
PPIA, HSP90AB1, TARDBP, MYL12B, HNRNPR, SLK, PCBP2, ENO1, ODR4, MYH9, GSTP1, SERPINB4, ACTG1, NAPRT, CCT2, POF1B, JUP, HNRNPU, MAD1L1, THSD1, IQGAP1, SDHAF2, ACTG2, NAT10, PKP1,
RUVBL2, SERPINB5, LMNA, AHNAK, PCBP3, PCMT1, ZNF790, HSPA8, ACTL6A, SMARCC2, ACTN4, ESCO1, SMC2, ANXA1, HNRNPK, LYZ, SLC22A14, FGG, TUBB, CLIC1, NDRG1, GGCT, WASHC5, GSN, CALML5,
CALR, PFN1, LMNB2, ASPRV1, TUBB4B, ANXA2, HS3ST4, RPS20, CLIC3, RPL18, VCP, PPFIA1, APOA1, IVL, FKBP15, EZR, HSD17B4, TYMP, ARF3, DYNC1H1, HSPA2, POLDIP3, ABCA13, RAN, LGALS7B,
DSP, TKT, TUBA3E, CDSN, TUBA1C, LRGUK, HSD3B1, SMDT1, SERPINB3, RBBP7, TUBA4A, DBNL, A2ML1, RPS8, TUBB2A, S100A9, GTF3C1, SSR4, EEF1D, MRPS31, UBA52, H4C1, ATG7, ZFAND1, PGK1,
HSPA5, CCDC183, ANXA8L1, PDIA3, RAB14, TGM3, RPL29, EIF4A2, DSG1, ALDOA, RPS3, H2BC10, TUBB6, EPPK1, HSPB1, PRDX6, SFN, CRABP2, YWHAZ, U2AF1, SERPINB13, S100A8, TGM1, PPFIA2, PKM,
PCBP1, HSPA1B, NT5C3A, EEF1A2, HNRNPA1, YWHAG, NUMA1, ACADVL, RPL15, CASP14
